Organism: Homo sapiens
Source: CellMarker 2.0
Tissue: Scalp
Condition: normal

Marker genes (1):
- CD68 (CD68 molecule): experiment (PMID 31883384)

Cell type: Macrophage, Scalp
Cell Ontology: CL:0000235
Papers: Profiling the human hair follicle immune system in lichen planopilaris and frontal fibrosing alopecia: can macrophage polarization differentiate these two conditions microscopically?. The British journal of dermatology 2019 (PMID 31883384)
